# allergies; common cold

Organism: Homo sapiens
Source: Harmonizome dataset GAD Gene-Disease Associations
Set type: disease
Association: gene-disease associations curated from genetic association studies
Measurement: genetic association by data aggregation from genome-wide association and other genetic association studies

disease cluster belonging to disease group immune (Genetic Association Database)

Genes (7):
IFNG, IL2, TNF, IL6, ICAM1, IL4R, IL10
